human papillomavirus 31: curated Gene Ontology annotations
Source: UniProt-GOA
Evidence codes: IPI physical interaction; ISS sequence or structural similarity

host cell cytoplasm (cellular component, GO:0030430)
- E4 (Protein E4): located in, ISS

host cell nucleus (cellular component, GO:0042025)
- E4: located in, ISS
- P0DKB0 (Protein E8^E2C): located in, ISS

protein binding (molecular function, GO:0005515)
- E1 (Replication protein E1): enables, IPI with UniProtKB:P09914 PMID:19008854
- E6 (Protein E6): enables, IPI with UniProtKB:Q15700 PMID:36115835; enables, IPI with UniProtKB:Q5T2W1 PMID:36115835; enables, IPI with UniProtKB:Q68DX3 PMID:36115835
- E2 (Regulatory protein E2): enables, IPI with UniProtKB:O60885 PMID:17023018
